# GO0004745 retinol dehydrogenase activity

Organism: Mus musculus
Source: miEAA, miRWalk GO mature

microRNAs (3):
- mmu-miR-541-5p
- mmu-let-7b-5p
- mmu-miR-9-5p
